Disease: retinitis pigmentosa 50
Species: Danio rerio
Database: Alliance of Genome Resources disease annotations
Description: A retinitis pigmentosa that has material basis in mutation in the BEST1 gene on chromosome 11q13.
Identifier: DOID:0110396
Synonyms: RP50
Parent terms: is a autosomal recessive disease; is a retinitis pigmentosa
Evidence codes: IEA electronic annotation

Associated genes (1):
- best1 (bestrophin 1): implicated via orthology, IEA based on BEST1 (Hsa)
